Organism: Mus musculus
Source: miEAA, miRWalk GO mature

microRNAs (33):
mmu-let-7b-5p mmu-miR-122-5p mmu-miR-124-3p mmu-miR-136-5p mmu-miR-142a-3p mmu-miR-149-5p mmu-miR-150-5p mmu-miR-155-5p mmu-miR-15a-5p mmu-miR-16-5p mmu-miR-17-5p mmu-miR-181a-5p mmu-miR-19b-3p mmu-miR-20b-5p mmu-miR-221-3p mmu-miR-222-3p mmu-miR-223-3p mmu-miR-24-3p mmu-miR-26a-5p mmu-miR-297a-5p mmu-miR-301b-3p mmu-miR-30e-5p mmu-miR-324-3p mmu-miR-340-5p mmu-miR-34b-5p
mmu-miR-362-5p mmu-miR-425-5p mmu-miR-494-3p mmu-miR-541-5p mmu-miR-758-3p mmu-miR-7b-5p mmu-miR-9-5p mmu-miR-93-5p

microRNA set: GO0008360 regulation of cell shape
